# RANBP6

Organism: Homo sapiens
Source: miEAA, NPInter mature

microRNAs (127):
hsa-miR-633, hsa-miR-300, hsa-miR-520g-3p, hsa-miR-4272, hsa-miR-302e, hsa-miR-101-3p, hsa-miR-570-3p, hsa-miR-3123, hsa-miR-1297, hsa-miR-665, hsa-miR-190a-5p, hsa-miR-548t-5p, hsa-miR-372-3p, hsa-miR-20a-3p, hsa-miR-548p, hsa-miR-381-3p, hsa-miR-548c-3p, hsa-miR-1299, hsa-miR-374a-3p, hsa-miR-485-3p, hsa-miR-1261, hsa-miR-3168, hsa-miR-495-3p, hsa-miR-29b-2-5p, hsa-miR-556-3p,
hsa-miR-371a-3p, hsa-miR-345-5p, hsa-miR-195-3p, hsa-miR-590-3p, hsa-miR-373-3p, hsa-miR-146a-3p, hsa-miR-520f-3p, hsa-miR-520c-3p, hsa-miR-196a-3p, hsa-miR-32-3p, hsa-miR-369-3p, hsa-miR-190b-5p, hsa-miR-26a-2-3p, hsa-miR-4277, hsa-miR-526b-3p, hsa-miR-509-3-5p, hsa-miR-141-3p, hsa-miR-155-3p, hsa-miR-29a-3p, hsa-miR-374b-3p, hsa-miR-370-3p, hsa-miR-607, hsa-miR-16-2-3p, hsa-miR-3160-3p, hsa-miR-4327,
hsa-miR-150-3p, hsa-miR-200b-3p, hsa-miR-2113, hsa-miR-499a-3p, hsa-miR-219a-1-3p, hsa-miR-3163, hsa-miR-1208, hsa-miR-758-3p, hsa-miR-26b-3p, hsa-miR-106a-3p, hsa-miR-616-3p, hsa-miR-4254, hsa-miR-520e-3p, hsa-miR-513b-5p, hsa-miR-3121-3p, hsa-miR-1244, hsa-miR-216b-5p, hsa-miR-1323, hsa-miR-148b-3p, hsa-miR-621, hsa-miR-1279, hsa-miR-489-3p, hsa-miR-2053, hsa-miR-26a-1-3p, hsa-miR-497-3p,
hsa-miR-7-1-3p, hsa-miR-16-1-3p, hsa-miR-603, hsa-miR-15b-3p, hsa-miR-125b-2-3p, hsa-miR-302c-3p, hsa-miR-424-3p, hsa-miR-188-3p, hsa-miR-577, hsa-miR-3185, hsa-miR-302b-3p, hsa-miR-4270, hsa-miR-421, hsa-miR-7-2-3p, hsa-miR-509-3p, hsa-miR-548o-3p, hsa-miR-3116, hsa-miR-338-3p, hsa-miR-875-3p, hsa-miR-15a-3p, hsa-miR-501-3p, hsa-miR-519d-3p, hsa-miR-93-3p, hsa-miR-1283, hsa-miR-429,
hsa-miR-302a-3p, hsa-miR-500b-5p, hsa-miR-3171, hsa-miR-200c-3p, hsa-miR-17-3p, hsa-miR-520h, hsa-miR-200a-3p, hsa-miR-106b-3p, hsa-miR-2117, hsa-miR-3065-3p, hsa-miR-520a-3p, hsa-miR-4308, hsa-miR-520b-3p, hsa-miR-3130-3p, hsa-miR-708-3p, hsa-miR-498-5p, hsa-miR-520d-3p, hsa-miR-3201, hsa-miR-3189-3p, hsa-miR-20b-3p, hsa-miR-935, hsa-miR-302d-3p, hsa-miR-29c-3p, hsa-miR-619-3p, hsa-miR-362-3p,
hsa-miR-512-3p, hsa-miR-558
